# Muscle Smooth Vascular

Organism: Homo sapiens
Source: miEAA, miRWalk Organs mature

microRNAs (8):
hsa-miR-155-5p, hsa-miR-195-5p, hsa-miR-204-5p, hsa-miR-21-5p, hsa-miR-221-3p, hsa-miR-222-3p, hsa-miR-31-5p, hsa-miR-638
